PIK3C2B (phosphatidylinositol-4-phosphate 3-kinase catalytic subunit type 2 beta)
Homo sapiens, KEA3, STRING library

Content: functional partners from STRING

Associated proteins (1668):
PLCD4, UGT3A2, ANKFY1, MAF1, MARCHF5, EFCAB3, FKBP5, NSF, ATP1A3, LIME1, TMEM151B, PISD, ASH1L, MCM2, BPTF, SNX8, NCBP2, JAZF1, SNRK, SFN, MYSM1, ARRDC3, PRIM1, KIFC3, MCM6,
LIG1, GAPVD1, SCAF11, TSSK6, PIGS, XRCC6, EFCAB9, PRKCI, PDE1A, PIP5K1B, KIF24, ZNF638, SH3YL1, SLAMF7, TRIM23, WIZ, UNK, POTEB2, INPP5J, REM2, TECR, GSK3A, ETNK2, CIB1, MAST1,
MRPL34, SPO11, VAPA, DNAJC6, ASB18, GEM, EIF3F, MRE11, FXYD3, YES1, TRIM22, BRWD1, USP10, TNS2, GRAP, RPA2, FKRP, POLE, DCTN2, ANK3, RUVBL1, SCFD2, MARK2, CLK1, PTPDC1,
SYK, YWHAQ, DUSP3, PLCE1, TAF5L, LAMA4, MRAS, BCL2L14, UPF3A, FEN1, SMYD4, TYK2, RIPK4, CCNE1, SPTBN2, PLCH2, RAB2A, VILL, IMPA1, SMC2, STK38L, BRPF3, TNS1, ABI2, SUPT3H,
UGT2A2, ZNF143, INPPL1, ASCC1, GUCA1C, TNKS2, AKT1S1, PTPRF, DUSP18, PI4K2B, GNAS, DIRAS1, CALM1, ZNF75A, UBR4, RAD54L, RPS6KB2, REV1, WDR77, SPOCK1, YWHAE, PPP4R3B, ATG4C, RIGI, DNM3,
ABCC8, ELOVL7, VSNL1, ATG3, MYL3, C11orf58, ZMYM6, TRPC4AP, ACBD7, ANKRD17, RPA4, RIOK2, PRKAA1, PRKCH, ARF3, SRPRB, PKDCC, PPP3R1, UFSP2, TEP1, NWD1, SH2B3, GATA1, RUNX1, TADA1,
SNX10, E2F8, ALK, CCNO, CDC45, NPRL2, WDR72, TAF1L, CALB2, NRDC, ASB7, RIPK1, NCALD, NUP205, STYXL2, RAP2C, CUL4B, TADA3, PLCB1, RFC3, RAB39A, CALML3, PLEKHA5, MEIOB, KCNC3,
ARL3, PKIA, MARVELD1, CTR9, DNM2, RRAD, PDK4, DAPK1, SETD7, MCM7, ANKHD1, CSNK2A2, RAB24, KCNIP3, ING3, CHD6, PIK3AP1, PPP1R42, RAD51C, ARL8A, MAP4K2, GYS1, HPCAL4, ARL11, SNX9,
RAD54L2, PLCG1, PPFIA3, HELLS, IRS1, DZIP3, PTRH2, LANCL2, GRAPL, MAP3K14, CACNA1A, INTS2, ARHGEF28, MED23, TOP2B, CETN1, PIK3R6, LMCD1, AKT1, ANKRD1, HDAC1, ROR1, HDAC6, EIF4E, MYL12A,
CDK1, KIF4A, DUSP28, FANCM, CABP1, BAZ1A, PIK3R3, SPATA21, ACTR10, A1BG-AS1, RHEB, PHF7, MAP3K19, AVIL, RPS6KA1, ACTL10, MAPK11, EPC1, RAC2, RGPD5, FKBP1C, UGT1A3, ARL14, YEATS2, KIF5B,
GIMAP6, UBQLN1, UGT3A1, LAX1, DRC8, GTF2IRD2B, WDR17, CABCOCO1, PDE6D, MCM10, HELZ, PIK3R1, ATG4D, RABL2B, PPFIA2, ILKAP, TBL2, KIF3B, TOP2A, DDX60, ERN2, CERS6, RAB42, RHOT2, PIK3C2G,
KAT2A, NUCB2, BRMS1, HDAC11, PTEN, PHLPP2, BAG3, GRB7, TRIB2, RRAGC, PPP2R1B, EFCAB11, RPS6KB1, FKBP14, TBC1D9B, GART, POTEJ, USP44, RAD17, TBL1XR1, IDE, STK35, KIF16B, DUSP10, GYS2,
CCNB2, KIF18B, KAT6B, BAZ1B, GRB2, RAB21, MAP3K7, PRIM2, TERT, PAK5, USP24, UBR5, SYNJ1, OGT, SNX11, PLEKHA2, ACTG1, CRK, FAN1, SCAF1, FYN, MAP3K12, CNOT1, ANKRD52, LCK,
EP300, WDR38, PRKAB2, DUSP22, SNX30, NISCH, TPRKB, ARL17B, SYT6, KIF25, JAG2, SPX, EDIL3, UGT2B17, RASL10B, ROCK1, ANKAR, CDC42BPB, LIMD2, PRKX, DUSP13B, DLG4, FZR1, SSRP1, TP53BP1,
RPS6KC1, TET2, PXDN, PDIK1L, DLG2, TRMT6, UBE2V1, MLLT3, PAK2, FIGN, E2F4, CCNT1, RND2, IPMK, POLH, RHOBTB2, KIF1A, ATRX, TESK2, WDR87, MAPK3, SCGN, IER5L, RERG, SETD1A,
HDAC10, ANKRD44, PTPN11, SNX3, EGF, CTNNB1, PHF21A, RIPK2, CDK17, EIF2AK1, ARL6, WIPI1, UBE2V2, CKAP5, SGCB, GCN1, IL4, MCM4, SPART, MYL7, EFR3A, HERC4, AKT2, KCNC4, DOCK2,
RGPD6, FRK, ATP6V1B2, RAB11FIP3, JUP, MUS81, FLT1, UGT1A9, CHCT1, RHOU, ADCY6, CIB4, CABP5, RRAS, PRKCQ, DGKQ, BRD8, YAP1, CREBBP, PIP5K1A, ARHGAP42, FOXO4, WDR18, CHUK, DUSP14,
SUPT20H, MYL2, ZWINT, EP400P1, ROCK2, EML2, EPHA10, BRD2, UGT1A5, RAC3, WDR37, MSH3, RPN1, SUV39H1, CIAPIN1, TAOK1, PPP1R12A, BTK, ISG15, MAP3K1, CSNK1D, TAL1, KSR1, USP27X, ARHGEF1,
NMRK2, ELOVL5, SGF29, MCMDC2, NOTCH1, KMT2A, PPP3R2, RALA, PI4KA, PUM1, YWHAG, SOX6, PRKAG1, TAF12, RABGAP1, RABGEF1, CASK, CCNI, ABI3, KCNIP2, BAZ2A, RHEBL1, LYN, CDKN2A, PSMD2,
TUBGCP6, KCNC1, ATP13A4, ORC3, CLTC, SPTLC2, DGKE, MAP3K21, SLC39A13, ATM, PIP4K2A, ATXN2L, ING1, XTBD1, UBQLN4, TAF6L, FKBP1A, SYT3, RASD1, MEAF6, KCNV2, BRMS1L, WDR20, RHOB, ERBB4,
SNX33, VPS41, SETD2, RFX3, DDB2, MLLT1, UBR1, MAP3K11, VPS52, ACTRT3, NSMCE2, STK32A, RFC5, TAF3, TBPL1, SIN3A, BARD1, TBC1D8, MAPK1, EFCAB7, SSH1, KCNJ5, GGCX, FCMR, ADORA2A,
BECN1, MCM3AP, FMN1, RAD51B, CLK2, CDIPT, CLIC6, APOL6, FKBP1B, CECR2, SHC2, DLG1, RUVBL2, SMG6, STK38, NAGLU, EML4, FOXA1, UGT2B4, ATXN2, LAMC1, GAK, KIF19, PIH1D2, GPR37L1,
PAXIP1, RAB7A, PDK1, ANKRD36B, SSH2, MCM8, ACTL9, MAP3K2, FKBP6, CCNG2, PIK3CD, DUSP4, ARL1, FKBP15, EPM2A, KIF13B, SNX4, PPP1R12C, EXO1, STAMBP, MYBPH, ZRANB3, MTMR4, PLCD3, KIF21A,
PHIP, METTL1, LRRTM2, RAB11B, FLT3, EML1, YWHAZ, ANKLE1, SMG7, HDAC5, RAB4B, TTI1, DUSP7, MPND, JAK1, ATG2A, LIMK1, WDFY2, ACTR3B, UPF1, RAB25, SKP1, MOSPD1, PXDNL, MYO9B,
CSNK2A1, KIFC2, POLI, MST1R, TFDP3, MRGBP, E2F5, DNA2, KSR2, MLST8, SHANK2, CALM2, ATP12A, EML6, NRARP, RRM1, PCF11, PLEKHA4, RGPD8, CSMD3, AIF1L, POLR1B, FBXL3, RECQL, RAB5C,
PPP4C, CDC25A, GOLGA6L1, CACNA1E, TGFBRAP1, CHD8, ATG4A, NFKB1, OCRL, RASL11B, CETN3, TRIM28, SYNRG, FNBP1L, ERCC4, DUSP1, SGK2, VIL1, SERGEF, KIF22, TONSL, MTM1, SMC1B, ORMDL3, ZNF713,
GIMAP8, SOS1, RAD23B, ERN1, KIF13A, CHD3, MAP2K5, KCNJ11, TEAD3, WIPF3, CBFB, PRKAG2, G2E3, CCNA1, TPH2, ACTL7A, ORC1, RFC2, SUV39H2, TEAD1, KLHL2, DOCK4, TOPBP1, UCK1, WIPF2,
REPS2, RFC1, WASL, CT55, NTRK2, SF3B5, ACTR2, ADORA2B, MED7, MTMR3, RAP2A, ACTL8, CCNG1, TSEN54, CHEK2, PLD6, HCK, DDX42, CTSO, PSMD14, NAV1, ERBB2, PBRM1, KRAS, STK40,
MED21, TSSK4, CTNNA3, DMWD, ARF1, SCOC, RNASEL, CHD4, TBK1, CDC14B, ARL4A, GUCA1B, POTEG, ACTR1A, ARL5C, MIB1, AIF1, TMEM47, RHOC, TBPL2, KMT2B, KIF18A, RFC4, RPA1, TBC1D2B,
TSSK2, ASAH2B, DYRK2, ADCY7, SNX12, EFCAB6, EIF4E2, ADCY3, MOV10, RHOH, STK32B, SETMAR, ERAS, INPP4B, ESF1, JUNB, BCAS1, SFMBT1, PPP2R2D, INO80, UGT2B15, ERCC6L, EZH1, IQSEC1, IGBP1,
MTMR14, ARF4, ATP6V1B1, ARHGAP26, WDR33, EPHA6, HELB, GPRIN3, DNAAF2, DUSP12, NIPBL, POTED, SMARCA5, STK32C, STAMBPL1, USP32, INTS1, IKBKE, RASL11A, LRRK1, POTEM, NCS1, ANKK1, MELK, FOXP2,
RASL12, DOLPP1, HACE1, MYL10, TBC1D9, RAD54B, MYL1, PLCB3, DOCK3, POTEI, ESPL1, PPFIA1, CHEK1, ITGA4, WAS, SNX7, CHP2, TRIP13, LAMA5, YWHAB, ALDH16A1, ARAF, MYC, PHF21B, CHURC1,
SMYD1, ING5, CETN2, ACTRT2, EIF2AK4, WDHD1, KIF3C, EGFR, COPS5, BCORL1, PSMD7, INVS, NRAS, HDAC4, RRN3, MRGPRE, MET, ACTRT1, OCM2, GFRA4, MOV10L1, INPP5D, MAN1A2, TRIM27, CALML6,
ARL16, UGT1A7, UGT1A4, SHC1, PIK3R4, SMARCC2, IFIH1, CDK8, RFX5, INSR, MYL11, ATAD2B, INPP5K, FKBP10, MAP2K1, TADA2B, MAP3K10, UGT2B28, FAR1, KAT7, SORBS3, ARMC2, IFT80, MSH2, ROS1,
GIMAP1, DUSP15, PHF8, DCAF10, XPO6, GEN1, FGFR1, PIM1, RASAL2, PRKAR2A, MIB2, EFR3B, RPS6, USH2A, PIK3R2, RRM2, LYST, HDAC8, PIM3, ACTG2, SLF1, RAPGEF1, ARL10, ADCY2, NPRL3,
MYO3A, PRKACG, HDAC9, CHTF18, ILK, PDPK1, CSNK1E, PPM1B, NFKBIA, KCNJ6, DUSP19, AKT3, ADCY8, PPP3CA, KIF6, EPHA5, ANKDD1A, SPATS2, KIF7, MTMR1, ASF1A, CACNA1B, DDX60L, TBCK, CYTH3,
BAZ2B, RAB39B, ERCC6L2, ACTL7B, THADA, RPS6KA2, NMRK1, PDCL2, ACAP3, KMT2D, RAB5B, NUCB1, KIF2A, TPTE, IGHMBP2, CDC6, DEPDC5, KIF27, WIPF1, ZNF689, SRGAP2, RBM23, PRKAA2, GPM6A, EML5,
CCNB3, LIG4, OTOG, LONRF2, TNNC1, CDK12, DOCK1, CDC42BPA, VPS18, TRIP12, DOCK5, HARS1, DUSP16, PPP1R3C, SLC6A18, NBN, SOS2, GOLT1A, KAT8, UGT2B10, ZNFX1, RPTOR, KLF1, CCNA2, PRKCE,
ZFYVE9, MAP3K20, DUSP26, CUL1, CLK4, TP53, RIOK1, PIKFYVE, TRIB1, PBK, TNKS, MSH4, SRC, POGZ, ULK1, SPTB, VSTM2A, ETNK1, PLCH1, KIF9, ANKRD53, KIF23, MLH1, TADA2A, RIT1,
ST6GALNAC3, ATP6V1F, CDC42, CCNI2, KIF1C, RHOF, NIPSNAP2, SBF2, KIF14, WDR59, KCNA10, PRKAR1B, VAPB, DUSP8, TPR, CCNE2, CDC20, MSH5, PPP1R16A, RAB5A, FGFR3, AP2A2, MAPKAP1, PIK3C3, MUSK,
PLCB2, MAPK14, BCKDK, EIF3H, E2F1, ARL13B, DIRAS2, PRKCZ, ARL17A, RHOT1, CDK3, TEN1-CDK3, RHOBTB1, TMEM109, ACAP2, TOM1L2, PFKP, PLCZ1, EPN1, INPP4A, ACTR3C, PLCL2, LRRK2, ACTB, BRDT,
RRP12, UBE2E2, ZNF652, SETBP1, HPCAL1, UPF3B, RAP2B, SNX2, UCK2, SIRT7, IKBKB, BMPR2, PRPF3, VPS53, JAK2, PRKACA, YWHAH, RAB2B, ZC3H13, PIM2, MYL5, PRKAB1, SHPRH, PDGFRA, DUSP5,
PDGFRB, ADAP1, TSSK1B, MLKL, PPP2R2B, UGT2A3, CRB1, BRCC3, WDFY3, WDR35, SLC35E3, PASK, NTRK3, ERBB3, CDK6, VAC14, PPP2R2C, HDAC3, SIPA1, NGDN, NWD2, MYD88, BRD4, TNNC2, EHMT1,
SIN3B, TIMELESS, EHMT2, RERGL, CFAP44, ZMYND15, STK11, RRAGA, TRIB3, ANP32E, ACTR8, INPP1, SETDB2, LDHB, PLA2G4A, IKZF1, RAD51, RHOG, ABL1, PLCG2, ANK2, LIG3, PIP4K2C, NFKBIE, SUCO,
CDC25B, ATG5, SLC6A17, PI4KB, IP6K1, DSTYK, VPS54, FIG4, POLK, TPH1, DNAJC27, ARID1A, ANK1, SH2B2, NSD1, RPS13, CABP4, CCNF, TNS3, RALB, TAF5, CRB2, MAPK13, PIP4K2B, MAPK12,
SNX13, RHOV, USP3, E2F2, NSD2, CHD5, NOTCH3, SHANK1, ARHGEF3, RAD18, MAP3K9, EPHB2, CALN1, IP6K3, ACTL6A, IRS2, ARL5B, NFKB2, MCM5, TGFBR2, CDKN3, ACTA2, PDE8A, ACTR1B, KCNIP1,
CEP43, RHOA, IGFBP2, MAPK15, HARS2, ATAD2, POTEF, CHP1, RAD21, CLK3, SAMD1, TLK1, UBXN7, PLCL1, PTK7, SNAP23, KITLG, RBSN, VPS16, GIMAP7, MCM3, APAF1, SPTBN5, CDK2, SMPD2,
PIK3CA, CABP7, FASN, PTP4A3, HELZ2, ERCC6, RAB12, RCVRN, PI4K2A, BIRC6, SNX6, E2F3, PIK3CG, UGT2B7, VPS11, OCM, ACTC1, PRKDC, ARL15, EMC1, SNX15, IFT122, MYL9, WDR7, MAP2K2,
STN1, CDC34, STK24, HERC3, MCF2, RHOJ, RAB14, PKN2, MYL6, WDR81, ACTA1, ADGRL4, TESK1, PKN1, FKBP4, TEX2, KMT5A, C19orf18, ZBTB7A, GNG12, DUSP29, RPS6KA3, PDK3, KLHL17, INPP5F,
MYL6B, PYGL, DIDO1, NT5C3B, CDC25C, CHD1, KIF5C, PKN3, CLXN, CDK14, CDK15, FKBP8, MAPK6, ING2, POLD1, NRBF2, TAF9B, LEKR1, SKIC8, CDS1, UGT1A6, PHF6, PPFIA4, ASF1B, ANKRD61,
PARD3B, PIK3C2A, BRD3, CABP2, PVALB, RMP64, FAHD1, SPTBN1, TAF1, STARD9, ANKRD22, USP22, ZBTB41, KIF4B, MTMR7, ATG14, CERS2, ANKEF1, WDSUB1, SMARCA1, RRAS2, ATXN7, PIP5K1C, DUSP6, PLCD1,
ARL8B, OSBPL11, DUSP9, COP1, ATP4A, RIT2, USP51, PSEN1, PLEKHA7, POTEC, EZH2, BRCA1, KIF11, MYL12B, KAT2B, NIM1K, RFX8, SGK3, ATG12, EPS8, RNF216, CIT, PRPF40A, ABI1, TNK2,
B3GLCT, STYX, ARF6, ATG16L2, TCF20, ZGRF1, TBL1X, SEC22C, ERCC5, RAD51D, KCNN4, HPS6, ZMIZ1, GRAP2, RAD21L1, CALML5, PIH1D1, BLM, USP30, CALB1, LTK, CLTCL1, ATCAY, TAF7L, ADAMTSL4,
WAC, ZFAND4, CALML4, MOS, MDM4, COPS6, KIF12, USP17L5, POTEE, CALM3, EFCAB13, ELOVL4, DLG3, CUL4A, SACM1L, UBL7, FYRD1, CCNP, PIK3R5, ABL2, MRM2, RAP1A, FKBP2, UCKL1, MDM2,
NCAPD2, TAF10, KIF17, PTPRD, ACTBL2, ROR2, NSD3, GBF1, CDC73, FOXO3, KIF3A, AIRE, RAB4A, RRAGB, ARF5, TAF6, TSSK3, MTMR2, KIF15, RRAGD, CLINT1, JAK3, RASD2, PSMB4, RICTOR,
ABCC9, ARL4D, PXK, ADCY5, PPP1R27, RAC1, RAP1B, MAP3K3, KCNIP4, CCNJL, LRRN2, WDFY4, KIF5A, HDAC2, SOX5, TIPIN, MTMR8, RND3, CDC23, EML3, FKBP3, SNX5, IDH1, FKBP9, WRN,
JUN, TBP, ARFGEF1, ANKRD28, ATG9A, RFX4, STYXL1, PLD1, PCNA, TNS4, AK6, ACTL6B, CNTN2, DNAJC17, PIP5KL1, BRWD3, ITPR1, RND1, KIF26A, UGT2B11, CENPE, FYCO1, LAMA3, SNX18, ULK2,
FNBP1, KIF2B, CDKN2B, SYNJ2, ELL3, KIF2C, ARHGAP8, HPCA, GUCA1A, SGMS1, PIK3CB, PPP1R16B, PGS1, RRM2B, PPM1D, KAT5, TEAD2, MYL4, EP400, IGF1R, SPAST, ULK3, ANKRD50, RECQL4, TSC1,
TEAD4, RNF139, SMARCA2, EBF1, SRCAP, ANKRD60, PPP1CB, NTRK1, TPTE2, JAG1, MARK4, PRPF8, RPGR, TESC, RHOQ, TUBGCP2, SSR2, NCBP2L, CHD9, ETF1, MAGI3, PALS2, ZAP70, RAB11A, SNX1,
CDC20B, EPS8L1, PPP1R15B, RAB30, BIVM-ERCC5, USP49, ACVR2A, SPTSSA, HUNK, PRKACB, ADCY4, YEATS4, MAP4K1, MSH6, TRIM24, RASEF, SF1, GIMAP2, GOLT1B, RIPK3, SMYD5, DNAI4, UGT1A8, POLA1, VCP,
KIF21B, FKBP7, NET1, XRCC3, UBR2, DMC1, E2F6, FKBP11, ULK4, ACTR3, DNM1, IRS4, THOC2, KIF20A, ARL9, KIT, EIF4E1B, SMARCAL1, UPF2, XRCC5, PLEKHA6, OSBPL10, PLCB4, LAMC3, MOSPD3,
ARL4C, RPIA, PHKG1, KCNJ9, SCIN, EPC2, LDAH, MYO5C, FOXK1, RAD1, CPLANE2, KIFC1, ARHGAP35, SMARCA4, CDS2, RHOD, KIF20B, TECPR1, WDFY1, MPHOSPH8, SEC61G, GPN2, UVRAG, TNNI3K, UGT1A1,
STRADA, DUSP2, RFX6, NOTCH2, KIF26B, PPP2R2A, SETD1B, MDH1B, MYBL1, CHD1L, HRAS, DUSP21, ITSN1, CDK4, MCM9, LRRC7, CDC7, NOTCH2NLA, DMAP1, AGAP4, ORC2, MAPK4, NRBP1, SMYD3, ARL5A,
ACAP1, TXNDC5, RNFT2, MAPK7, INPP5B, FOXO1, HLTF, SSH3, TXNRD2, GNB1L, REV3L, GSN, DHX58, RABL2A, CHD7, RAD50, ANKRD65, ANKRD36C, CLIP4, PDK2, TELO2, BCAS2, RAF1, HNRNPK, RAI1,
PIK3IP1, GSK3B, PHF11, TSC2, SETX, TPK1, GDAP1, REM1, RAB11FIP4, SDR42E1, TFDP1, MON2, PRKCD, GTF2IRD2, CDK16, CDC14A, MTMR6, DUSP23, GINS2, PIDD1, RHOBTB3, ITSN2, SNCAIP, REC8, SMYD2,
HDAC7, RECQL5, RASL10A, PIF1, RAD52, INPP5E, KAT6A, CIB3, PPP1R12B, CCNB1, FBH1, SIPA1L1, ZNF592, GNG2, POTEH, PPP2R5B, CDK18, PLD2, UHMK1, RFX2, KIF1B, E2F7, ANKS6, RFX7, NF1,
ANKDD1B, UGT8, ING4, MYCN, CIB2, SLC6A19, UGT1A10, TAF7, RHBDL3, ADCY1, DIRAS3, HNRNPDL, SGK1, SETDB1, ATXN7L1, VPS8, KMT2C, SBF1
